Organism: Homo sapiens
Source: miEAA, miRTarBase mature

microRNAs (6):
hsa-miR-193b-3p, hsa-miR-421, hsa-miR-4311, hsa-miR-4524b-3p, hsa-miR-6124, hsa-miR-7161-3p

microRNA set: COPRS
